GO term: melanosome organization
Species: Homo sapiens
Database: Gene Ontology annotations
Description: A process that is carried out at the cellular level which results in the assembly, arrangement of constituent parts, or disassembly of a melanosome. A melanosome is a tissue-specific, membrane-bounded cytoplasmic organelle within which melanin pigments are synthesized and stored.
Identifier: GO:0032438
Synonyms: melanosome organisation
Parent terms: is a pigment granule organization
Child terms with annotated genes: melanosome assembly (19)
Aspect: biological process
Evidence codes: IBA biological aspect of ancestor; IC inferred by curator; IDA direct assay; IEA electronic annotation; IMP mutant phenotype; ISS sequence or structural similarity; NAS non-traceable author statement

Genes annotated directly (21):
- AP1G1 (adaptor related protein complex 1 subunit gamma 1): involved in, IC PMID:22511774
- BLOC1S1 (biogenesis of lysosomal organelles complex 1 subunit 1): involved in, NAS PMID:15102850; NAS PMID:22203680
- GPR143 (G protein-coupled receptor 143): involved in, IMP PMID:19717472; IBA
- BLOC1S6 (biogenesis of lysosomal organelles complex 1 subunit 6): involved in, NAS PMID:15102850; NAS PMID:22203680
- KIF13A (kinesin family member 13A): involved in, IMP PMID:19841138
- BLOC1S5 (biogenesis of lysosomal organelles complex 1 subunit 5): involved in, NAS PMID:15102850; NAS PMID:22203680
- BACE2 (beta-secretase 2): involved in, IMP PMID:23754390
- APOE (apolipoprotein E): involved in, IMP PMID:26387950; IEA
- BLOC1S4 (biogenesis of lysosomal organelles complex 1 subunit 4): involved in, NAS PMID:15102850; NAS PMID:22203680; IBA
- AP3D1 (adaptor related protein complex 3 subunit delta 1): involved in, IC PMID:22511774
- SNAPIN (SNAP associated protein): involved in, NAS PMID:15102850; NAS PMID:22203680
- LYST (lysosomal trafficking regulator): involved in, ISS
- BLOC1S2 (biogenesis of lysosomal organelles complex 1 subunit 2): involved in, NAS PMID:15102850; NAS PMID:22203680
- SHROOM2 (shroom family member 2): involved in, ISS
- TYRP1 (tyrosinase related protein 1): involved in, IBA
- AP3B1 (adaptor related protein complex 3 subunit beta 1): involved in, IMP PMID:11452004; IMP PMID:19841138; IBA
- PIKFYVE (phosphoinositide kinase, FYVE-type zinc finger containing): involved in, IDA PMID:29584722; IBA; IEA
- PMEL (premelanosome protein): involved in, IDA PMID:11694580; IBA
- BLOC1S3 (biogenesis of lysosomal organelles complex 1 subunit 3): involved in, NAS PMID:15102850; NAS PMID:22203680
- AP1M1 (adaptor related protein complex 1 subunit mu 1): involved in, IMP PMID:19841138
- DTNBP1 (dystrobrevin binding protein 1): involved in, NAS PMID:15102850; NAS PMID:22203680

Complexes and other annotated entities (1):
- BLOC-1 complex: involved in, NAS PMID:15102850

Further genes annotated to more specific terms (15):
ABCB6, AP1B1, AP1S1, AP1S2, AP1S3, AP3M1, AP3S1, AP3S2, HPS1, HPS3, HPS4, HPS5, HPS6, RAB32, RAB38
